Bone Density
Homo sapiens, Harmonizome dataset dbGAP Gene-Trait Associations

The amount of mineral per square centimeter of BONE. This is the definition used in clinical practice. Actual bone density would be expressed in grams per milliliter. It is most frequently measured by X-RAY ABSORPTIOMETRY or TOMOGRAPHY, X RAY COMPUTED. Bone density is an important predictor for OSTEOPOROSIS. (Experimental Factor Ontology, EFO_0003923)

Set type: trait
Association: gene-trait associations curated from genetic association studies
Measurement: genetic association by data aggregation from genome-wide association and other genetic association studies

Genes (73):
BPIFA3 WLS ARHGAP10 SEM1 LRP5 FAM3C CCDC170 GABPB1 ESR1 VIT FSIP1 DECR1 TANC1 ARHGAP1 ZNF408 SP7 RORA NALF1 HDAC5 ADAMTS18 SPTBN1 SLC4A4 JAG1 TSPAN7 DGKB
SEMA3C NR5A2 CD38 INO80 RGS8 CKAP5 IBSP HROB P4HA3 CTNNBL1 TGFBR3 CCDC158 PRKCE IL21R ADGRV1 RBMS3 CNTNAP2 HDAC9 DNAJC6 PSMA2 CSMD1 FGF14 AMPH MCUR1 SPAG16
PCNT CACNA1D WIF1 PRR16 TRIM9 CNOT6 TBC1D8 NAALADL2 PRDM6 DLC1 ARID1B CCDC81 RHOBTB1 SVEP1 MTMR2 PARG SNHG29 ERBB4 IQSEC3 RASSF3 PDZK1 THRB SLC14A2
